COX5A
Homo sapiens, miEAA, miRTarBase mature

microRNAs (6):
- hsa-miR-26a-5p
- hsa-miR-324-5p
- hsa-miR-484
- hsa-miR-26b-5p
- hsa-miR-20a-5p
- hsa-miR-100-5p
